# perinucleolar compartment

Organism: Homo sapiens
Source: Harmonizome dataset COMPARTMENTS Text-mining Protein Localization Evidence Scores
Set type: cellular component
Association: protein-cellular component associations from automated text-mining of biomedical literature
Measurement: association by text-mining

The perinucleolar compartment (PNC) is a subnuclear structure associated with, but structurally distinct from, the nucleolus. The PNC contains large amounts of the heterogeneous nuclear ribonucleoprotein complex (hnRNP) called hnRNP 1 (PTB). Many RNA binding proteins as well as RNA polymerase III transcripts are highly enriched in this compartment. PTB and pol III transcripts are required for the integrity of the PNC. (Gene Ontology, GO_0097356)

Genes (54):
- RAVER1 (ribonucleoprotein, PTB binding 1)
- PTBP1 (polypyrimidine tract binding protein 1)
- RBMY1B (RNA binding motif protein Y-linked family 1 member B)
- RAVER2 (ribonucleoprotein, PTB binding 2)
- CDKN2AIP (CDKN2A interacting protein)
- RABL6 (RAB, member RAS oncogene family like 6)
- AEN (apoptosis enhancing nuclease)
- CELF1 (CUGBP Elav-like family member 1)
- RBMY1J (RNA binding motif protein Y-linked family 1 member J)
- RPP21 (ribonuclease P subunit p21)
- RPL7P32 (ribosomal protein L7 pseudogene 32)
- DDX11L8 (DEAD/H-box helicase 11 like 8 (pseudogene))
- BAG4 (BAG cochaperone 4)
- DDX11 (DEAD/H-box helicase 11)
- KHDRBS1 (KH RNA binding domain containing, signal transduction associated 1)
- KHDRBS3 (KH RNA binding domain containing, signal transduction associated 3)
- NAT2 (N-acetyltransferase 2)
- KHSRP (KH-type splicing regulatory protein)
- DAZ2 (deleted in azoospermia 2)
- DAZ1 (deleted in azoospermia 1)
- HNRNPDL (heterogeneous nuclear ribonucleoprotein D like)
- RNASEH1 (ribonuclease H1)
- HNRNPC (heterogeneous nuclear ribonucleoprotein C)
- HNRNPL (heterogeneous nuclear ribonucleoprotein L)
- DAZL (deleted in azoospermia like)
- RPL7 (ribosomal protein L7)
- ERCC5 (ERCC excision repair 5, endonuclease)
- UBA52 (ubiquitin A-52 residue ribosomal protein fusion product 1)
- SMARCA5 (SNF2 related chromatin remodeling ATPase 5)
- ME3 (malic enzyme 3)
- APEH (acylaminoacyl-peptide hydrolase)
- RPS27A (ribosomal protein S27a)
- TPR (translocated promoter region, nuclear basket protein)
- SUV39H1 (SUV39H1 histone lysine methyltransferase)
- H2AX (H2A.X variant histone)
- KCNQ1 (potassium voltage-gated channel subfamily Q member 1)
- ITGA2 (integrin subunit alpha 2)
- ITGB4 (integrin subunit beta 4)
- CDKN1A (cyclin dependent kinase inhibitor 1A)
- COIL (coilin)
- TBP (TATA-box binding protein)
- CDKN2A (cyclin dependent kinase inhibitor 2A)
- MKI67 (marker of proliferation Ki-67)
- POLI (DNA polymerase iota)
- H2BC18 (H2B clustered histone 18)
- H2BC9 (H2B clustered histone 9)
- H2BC26 (H2B clustered histone 26)
- H2BC5 (H2B clustered histone 5)
- H2BC7 (H2B clustered histone 7)
- H2BC4 (H2B clustered histone 4)
- H2BC1 (H2B clustered histone 1)
- DDX19B (DEAD-box helicase 19B)
- WT1 (WT1 transcription factor)
- RPS6 (ribosomal protein S6)
